Relations of Homo sapiens CELF4 in curated interaction databases, through Pathway Commons

CELF4 interacts with APP (BioGRID) [PMID 21832049]; LYST (BioGRID) [PMID 11984006]; PCBP3 (IntAct/BioGRID) [PMID 32296183]; PRR20A (BioGRID) [PMID 32296183]; PRR20B (BioGRID) [PMID 32296183]; PRR20C (BioGRID) [PMID 32296183]; PRR20D (IntAct/BioGRID) [PMID 32296183]; PRR20E (BioGRID) [PMID 32296183]; RBPMS2 (IntAct/BioGRID) [PMID 32296183]; TIAL1 (IntAct/BioGRID) [PMID 32296183].